Disease: syndactyly type 3
Species: Danio rerio
Database: Alliance of Genome Resources disease annotations
Description: A syndactyly characterized by complete and bilateral syndactyly between the 4th and 5th fingers that has material basis in heterozygous mutation in the GJA1 gene on chromosome 6q22.31.
Identifier: DOID:0111817
Synonyms: familial syndactyly type 3; Ring and little finger syndactyly; ringand little finger syndactyly; SDTY3; syndactyly of fingers 4 and 5; Syndactyly of fingers four and five
Parent terms: is a autosomal dominant disease; is a syndactyly
Evidence codes: IEA electronic annotation

Associated genes (2):
- gja1a (gap junction protein alpha 1a): implicated via orthology, IEA based on GJA1 (Hsa)
- gja1b (gap junction protein alpha 1b): implicated via orthology, IEA based on GJA1 (Hsa)
